NONHSAG037675
Homo sapiens, miEAA, NPInter mature

microRNAs (55):
hsa-miR-216a-3p hsa-miR-93-3p hsa-miR-181b-3p hsa-miR-296-3p hsa-miR-23c hsa-miR-374b-3p hsa-miR-424-5p hsa-miR-106b-3p hsa-miR-144-3p hsa-miR-299-3p hsa-miR-25-3p hsa-miR-92b-3p hsa-miR-6835-3p hsa-miR-532-3p hsa-miR-4262 hsa-miR-491-3p hsa-miR-224-5p hsa-miR-3681-3p hsa-miR-526b-3p hsa-miR-16-1-3p hsa-miR-323a-3p hsa-miR-495-3p hsa-miR-186-3p hsa-miR-520f-3p hsa-miR-379-3p
hsa-miR-30e-3p hsa-miR-21-3p hsa-miR-543 hsa-miR-106a-3p hsa-miR-519d-3p hsa-miR-363-5p hsa-miR-5590-3p hsa-miR-503-3p hsa-miR-195-3p hsa-miR-15b-5p hsa-miR-23b-3p hsa-miR-214-5p hsa-miR-92a-1-5p hsa-miR-369-3p hsa-miR-488-3p hsa-miR-365a-3p hsa-miR-365b-3p hsa-miR-196b-3p hsa-miR-590-3p hsa-miR-20b-3p hsa-miR-497-3p hsa-miR-23a-3p hsa-miR-103a-2-5p hsa-miR-5688 hsa-miR-486-3p
hsa-miR-582-3p hsa-miR-367-3p hsa-miR-152-3p hsa-miR-378c hsa-miR-374a-3p
